# negative regulation of transforming growth factor beta receptor signaling pathway (GO:0030512)

Organism: Rattus norvegicus
Source: miEAA, GO Annotations indirect mature

microRNAs (19):
rno-miR-21-5p, rno-miR-93-5p, rno-miR-34a-5p, rno-miR-29c-3p, rno-miR-378a-3p, rno-miR-503-5p, rno-miR-27a-3p, rno-miR-30c-5p, rno-miR-138-5p, rno-miR-29b-3p, rno-miR-29a-3p, rno-miR-30a-5p, rno-miR-378a-5p, rno-miR-9a-5p, rno-miR-200a-3p, rno-miR-27a-5p, rno-miR-181a-5p, rno-miR-30b-5p, rno-miR-140-5p
